Organism: Homo sapiens
Source: Rat Genome Database disease ontology annotations
Evidence codes: IEP expression pattern

Genes annotated directly (4):
- CDKN1A (cyclin dependent kinase inhibitor 1A): IEP PMID:19863319; IEP PMID:21608063
- KDR (kinase insert domain receptor): IEP PMID:12541477
- HGF (hepatocyte growth factor): IEP PMID:22730814
- VEGFA (vascular endothelial growth factor A): IEP PMID:12541477

Disease: inverted papilloma
A mucosal tumor of the urinary bladder or nasal cavity in which proliferating epithelium is invaginated beneath the surface and is more smoothly rounded than in other papillomas. (Stedman, 25th ed)
Identifier: DOID:3179
Synonyms: Inverted Papillomas; squamous cell inverted papilloma
Parent terms: is a papilloma
